Organism: Homo sapiens
Source: Enrichr library Elsevier Pathway Collection
Set type: genes taking part in a curated pathway
Resource: http://www.transgene.ru/disease-pathways/

Genes (26):
- FOXO3 (forkhead box O3)
- XRCC6 (X-ray repair cross complementing 6)
- HMGCS2 (3-hydroxy-3-methylglutaryl-CoA synthase 2)
- ALDH2 (aldehyde dehydrogenase 2 family member)
- ACSL6 (acyl-CoA synthetase long chain family member 6)
- NDUFS1 (NADH:ubiquinone oxidoreductase core subunit S1)
- STK11 (serine/threonine kinase 11)
- NAMPT (nicotinamide phosphoribosyltransferase)
- SIRT3 (sirtuin 3)
- TP53 (tumor protein p53)
- PDHA1 (pyruvate dehydrogenase E1 subunit alpha 1)
- PPID (peptidylprolyl isomerase D)
- ACSS1 (acyl-CoA synthetase short chain family member 1)
- ACSS2 (acyl-CoA synthetase short chain family member 2)
- ATP5F1A (ATP synthase F1 subunit alpha)
- ACADL (acyl-CoA dehydrogenase long chain)
- OTC (ornithine transcarbamylase)
- ACADVL (acyl-CoA dehydrogenase very long chain)
- SOD2 (superoxide dismutase 2)
- MRPL10 (mitochondrial ribosomal protein L10)
- ACSL1 (acyl-CoA synthetase long chain family member 1)
- IDH2 (isocitrate dehydrogenase (NADP(+)) 2)
- GLUD1 (glutamate dehydrogenase 1)
- NMNAT1 (nicotinamide nucleotide adenylyltransferase 1)
- SDHA (succinate dehydrogenase complex flavoprotein subunit A)
- NDUFA9 (NADH:ubiquinone oxidoreductase subunit A9)

Set: SIRT3 Signaling in Aging
